phospholipid homeostasis
Mus musculus, Gene Ontology annotations

Any process involved in the maintenance of an internal steady state of phospholipid within an organism or cell.

Identifier: GO:0055091
Parent terms: is a lipid homeostasis
Aspect: biological process
Evidence codes: IBA biological aspect of ancestor; IDA direct assay; IEA electronic annotation; IMP mutant phenotype; ISO sequence orthology

Genes annotated directly (12):
- Abca3 (ATP-binding cassette, sub-family A member 3): involved in, IMP PMID:20190032
- Abcb11 (ATP-binding cassette, sub-family B member 11): involved in, IMP PMID:11172067
- Angptl3 (angiopoietin-like 3): involved in, IMP PMID:17110602; IBA; IEA; ISO
- Fabp3 (fatty acid binding protein 3, muscle and heart): involved in, IMP (occurs in brain) PMID:15835924
- Gpam (glycerol-3-phosphate acyltransferase, mitochondrial): acts upstream of or within, IMP PMID:18522808
- Hnf4a (hepatic nuclear factor 4, alpha): involved in, IMP PMID:11158324
- Itgb6 (integrin beta 6): acts upstream of or within, IMP PMID:17641300
- Lyst (lysosomal trafficking regulator): acts upstream of or within, IMP PMID:580786
- Rcn3 (reticulocalbin 3, EF-hand calcium binding domain): involved in, IMP PMID:26252542
- Tgfb1 (transforming growth factor, beta 1): acts upstream of or within, IDA PMID:17641300; IMP PMID:17641300
- Tlcd1 (TLC domain containing 1): involved in, IBA; IEA; ISO
- Tlcd2 (TLC domain containing 2): involved in, IBA; IEA; ISO

Genes annotated directly: involved in, IEA; ISO (8):
Lipg, Abcg1, Osbpl11, Osbpl10, Abca1, Osbpl9, Apoa1, Slc25a46
